Organism: Homo sapiens
Source: ChEA3 tissue library, lymphatic
Content: genes co-expressed with the factor in samples of this tissue

Co-expressed genes (300):
ZNF12, TOP2B, CNTRL, HNRNPH1, SF3B1, PPP4R3B, ZNF418, STRBP, CHMP7, ZNF84, ZNF397, ZC3H11A, SET, MTMR4, PRPF3, MATR3, DCAF17, SMC6, ZSCAN29, PRP4K, SFPQ, PDE7A, ZBTB1, WDR5B, DCAF16,
ZNF594, NPM1P25, TOPBP1, SUDS3, CCDC14, LAX1, ZNF107, ZNF737, ZNF253, ESCO1, KMT5B, WDR33, DDX55, PPP4R3A, ZNF101, SNX29P1, INTS6L, DHFR2, NIPA1, AGGF1, EPM2AIP1, HNRNPA2B1, ZNF623, RALGPS2, ZNF510,
ZNF836, BAZ1B, ZSCAN30, SP3, GRIK3, SP140, MTIF2, VHL, THUMPD1, YTHDC1, RAD21, CTD-2245F17.3, TRIM60P18, ALDH5A1, OMA1, ATRX, ICE2, USP7, PNISR, ZNF804A, FAM177B, TLR10, RANBP6, RPL6, MED1,
BNIP3P41, SCAF11, ZNF763, RP11-876N24.1, PHF14, ZNF860, ANP32A, PRKCB, UBXN7, MEX3C, KLHL14, RP11-454P7.1, ADNP, ZNF146, ZNF678, ZBTB14, TNRC6A, CELF1, KNTC1, THOC1, CEPT1, ZNF138, ZBTB18, SUZ12, PSME3IP1,
APPL1, TTC14, NAT10, C2CD5, CTCF, KRR1, NEU3, CYBB, MTREX, FCMR, SETP17, ERBIN, ZKSCAN1, BOD1L1, NOL8, KPNB1, ARHGAP25, IKZF3, CDK14, ANKRD13A, ARF4P4, HP1BP3, DHX9, CCNT2, XPO1,
PURB, ZSCAN12, CD180, PHIP, ZNF780B, FAM111A, UBP1, NPM1, PSIP1, LMNB1, HNRNPA3, ATP2B1, TMPO, PMS2CL, ZNF248, UBE3A, PPWD1, ZNF776, WDR82, PDS5A, MGA, PUM2, ICE1, CARF, CEP290,
DOP1A, DDX46, ZNF671, BTK, OSBPL11, MTERF4, SMARCC1, ZNF33A, THRAP3, RABEP1, INTS2, TSC1, PARP15, TLR7, TCEANC2, EPB41, SEPTIN6, JRKL, LBH, PDCD4, VN1R42P, MRE11, CDCA7L, U2SURP, BCL2,
PPIG, MS4A1, HNRNPA1, ZNF260, ERCC5, CEP250, MSI2, ZNF610, FBXW7, DDX17, SMARCE1, ANKRD36BP2, EIF4B, KDM3B, SART3, MED28, LTO1, ETAA1, SMN2, KRIT1, ZNF644, DHFR, ACTR2, C22orf46P, NKTR,
MPHOSPH8, STAG2, PARP1, VOPP1, CARD11, DZIP3, CDV3, RUFY1, DDX42, ANAPC1, TRIM44, CDK13, TAF15, DNAJC14, UPF3A, POLI, TIA1, OR10AD1, ZNF700, ZFP14, AGGF1P2, GTSF1L, SOX11, NUP50, STAG1,
IFT80, CHD6, CLEC2D, HNRNPD, HNRNPA1P16, ZNF439, ZBED5, OGT, MS4A14, GM2A, THAP12, PMS2P3, ZNF621, TLK2, HNRNPDL, NSD1, POU2F2, GRK3, SLTM, CHML, SSTR3, RP11-56M3.1, RUFY3, PPP1CC, UBR5,
ENTPD4, FCRL5, ZNF184, TASOR, HLA-DMB, FCF1, RBAK, POLR2B, RP11-1070B7.3, DNMT3A, RNF169, SRSF1, DMXL1, RP11-632K20.7, DDX18, SINHCAF, MFN1, TTC24, TCF3, BNIP3P9, CMTR2, DDX6, ANKHD1-EIF4EBP3, GRAPL, SLX4IP,
CREBZF, LSM14B, ZNF616, TTF1, ANKHD1, RP11-488L18.4, MTMR1, NIN, PBRM1, METTL8, RBM6, ZNF480, YES1P1, RSBN1L, HLA-DOA, FNTA, PDCD2, RP11-75L1.2, TOMM70, METTL16, SEPTIN9, CLECL1, GABPA, IL24, PDCL3P4

Transcription factor: ZFP62 (ZFP62 zinc finger protein)
